SERTINDOLE
Homo sapiens, DSigDB

Evidence: text mining of abstracts

Genes named with it (2):
- NNT (nicotinamide nucleotide transhydrogenase): PMID 20238348, 21249678, 20091599, 23055416, 21069690
- PRL (prolactin): PMID 22609816, 20238348, 21249678, 20091601, 23055416, 24249315
